Organism: Homo sapiens
Source: miEAA, miRTarBase mature

microRNAs (24):
hsa-let-7a-5p, hsa-let-7b-5p, hsa-let-7c-5p, hsa-let-7d-5p, hsa-let-7e-5p, hsa-let-7f-5p, hsa-let-7g-5p, hsa-let-7i-5p, hsa-miR-196a-5p, hsa-miR-3202, hsa-miR-3529-5p, hsa-miR-3646, hsa-miR-379-5p, hsa-miR-3927-3p, hsa-miR-4458, hsa-miR-4500, hsa-miR-4533, hsa-miR-4802-3p, hsa-miR-506-5p, hsa-miR-6831-5p, hsa-miR-892c-5p, hsa-miR-92a-3p, hsa-miR-935, hsa-miR-98-5p

microRNA set: SLC20A1
